microRNA set: negative regulation of cerebellar granule cell precursor proliferation (GO:0021941)
Species: Mus musculus
Database: miEAA, GO Annotations indirect mature

microRNAs (2):
mmu-miR-16-5p, mmu-miR-17-5p
